microRNA set: GO0002027 regulation of heart rate
Species: Homo sapiens
Database: miEAA, miRWalk GO mature

microRNAs (5):
hsa-miR-122-5p, hsa-miR-128-3p, hsa-miR-185-5p, hsa-miR-335-5p, hsa-miR-877-3p
